Organism: Homo sapiens
Source: ENCORI (starBase), predicted sites supported by Argonaute CLIP-seq

Targets (2242):
CHMP5, WAC, PABPN1, FEM1B, GANAB, RBBP5, UBP1, SEC61A1, DEGS1, ATP2B4, SPTSSB, C2CD2, PMM2, GOLIM4, ALDH1A3, PAX9, TMEM234, ZFP36, HAS2, ARID5B, SF3B1, PRXL2B, PRR14L, GLRB, ZSCAN25,
HPRT1, STRN, PRKAA1, RAB39A, GPCPD1, MTFR1, ITGA2, AMMECR1, IST1, TLCD4, ATM, COBLL1, TEC, ZNF706, POLR1E, RC3H2, PLEKHA8, MFN1, HDGFL3, SIK1, ADAM10, USP34, EFNB2, RNF38, TNFRSF10B,
LMO7, SPTY2D1, ANK3, CDH20, ARMCX5-GPRASP2, KLF15, UBA2, FST, MKLN1, RAB7A, SH3PXD2A, HNRNPA0, HMGN4, UBE2I, HNRNPR, IQGAP1, MRPL19, PON2, AFDN, TMPPE, RIT1, SPATS2L, TMEM167B, C8orf33, CNOT12,
RABGGTB, WDTC1, RLIM, CPS1, AKAP9, DDX3X, MARCHF5, RDH11, TBL1XR1, SLC6A15, CDK12, SNX27, PRKDC, TSPAN13, POT1, WDFY3, ITPRIP, GHITM, VBP1, LASP1, SEC62, PCDHGB7, NNT, GIT1, PAIP1,
MAP4K4, SETD5, CAPRIN1, MAGT1, CCDC126, RANBP6, PPP1R9B, IPMK, SURF4, NETO2, SRSF3, VPS35, FBXO8, CHSY1, SERINC1, YWHAE, MORC3, ELAVL1, FCRLA, TM9SF3, CRK, NHLRC3, PCDHGB4, BLTP1, EMSY,
GABARAP, UBXN4, SLC39A14, YTHDF3, ADAT1, B4GALT5, SPAST, ID4, ZNF384, FLRT2, BAG4, PPTC7, TGFBR2, CDYL2, XIAP, SPCS3, PCDHGB5, SMC3, FAM91A1, FRS2, INSIG2, ACKR3, RAB1A, SLC5A3, CCL7,
ZNF587, PAPOLA, SSH2, VDAC3, KDM3A, SEMA6B, PSIP1, NRXN2, RRM2, DARS2, SMURF1, UBE2G1, CSE1L, USP25, ZFHX4, TM9SF4, CDK17, HNRNPF, CD151, KLHL24, MDM2, LARP1B, SDF4, IVNS1ABP, C2orf69,
CCDC25, TOMM5, GTF3C4, ATP6V1A, FNDC3B, MXRA7, TRAF3, FCHSD2, ZC3H13, TMBIM6, TYW5, RFC4, ZNF805, RMI2, ZBTB4, FGD4, MMP14, POFUT1, GOLGA3, LONP2, LOX, PXN, PAK4, APH1A, MED21,
ANTXR2, SIK2, ARF1, WDR45B, GLI3, CTDSP2, MYO6, ARL4C, HHEX, PDS5B, LRRC47, IDS, SHPRH, CUL4B, EPHB4, PCDHGA10, QKI, MBNL1, SLC66A2, HSDL1, STT3A, STX11, FAM222B, PHLDA1, POGLUT3,
RAI14, ZNF445, PABIR2, RAD23A, TSC22D1, HNRNPH2, PAPSS1, BRWD1, UTP14C, DNAJB6, TIPARP, ATF7IP, FRMD6, AFF1, THBS2, SNAPC1, DAPK1, SASS6, CD81, ELAVL2, SNURF, NCOA2, CPSF6, RBPJ, SRRM4,
ALG2, TLE5, CD2AP, HYCC1, LSM4, ETV3, BZW1, ZKSCAN1, SLC30A6, FURIN, UHMK1, GORASP2, UBLCP1, PDCD6, RSAD2, MAGI2, DSN1, EXOC8, MTURN, JMJD1C, SMIM29, PRUNE1, CHIC1, NADK2, DDX6,
FAF2, IDH1, ZNF721, SLTM, TMT1A, CPEB4, FAM193B, ADAM19, MLLT1, SOX5, GOPC, NR3C2, FAM199X, MFAP3L, NR2F2, LITAF, ACTG1, TVP23C, EXOC5, YY1, ADAM9, PEG3, LSM14A, FLNA, LATS2,
EID3, WDR82, XBP1, MEX3C, CHD9, PLXNA1, STK17B, TMEM248, NKX6-1, CEP55, SLC2A13, PRRC2C, ZNRF3, SHROOM2, CEP192, MBD2, PDIA5, GINS1, PDS5A, ABI3BP, JADE1, LRRC7, AL135905.2, POLR1G, SLC19A2,
HNRNPC, KIF3B, NOL11, RBAK, TOP1, TOR1B, KCTD3, SELENOF, SLC16A3, TENT5C, ABL2, ZNF451, NUP155, MRPL20, IER5, SLC7A1, RCHY1, FAM8A1, CFL2, ARL10, NIPA1, PDCD7, NPTXR, NR3C1, MBNL3,
METTL16, N4BP1, CUX1, FAM169A, MED13, PAWR, SENP5, MCM3, UXS1, UHRF2, PRDX3, TSC22D2, FN3KRP, PSMD1, DENND4C, KMT2C, JPT2, AL139260.3, ZNF711, SIRT1, MAML2, KCNJ11, WEE1, PABPC4, AC019117.1,
AGFG1, HDLBP, ZNF22, CDKN1B, TGFBR1, PWWP2A, LPIN2, ARMC8, EEF2K, TENT5A, EHD2, NPAS3, TARDBP, HACE1, KIF3A, SMG7, LDB2, PTGER4, FOXP1, TNRC6B, GABARAPL1, PKIA, DCAF7, PRPF19, ATRX,
YOD1, PRKAB2, PRP4K, ZNF134, CMTR2, PHF3, HSPA13, MAP3K20, CBX6, MSMO1, PRKAR1A, STX16, GNPTAB, DHX33, CELSR2, USP9X, SLC4A7, KLHL5, DNAJA2, TMEM123, VOPP1, TULP4, UBR1, RABGAP1, CHST2,
NCKAP1, KDM2A, TIMCC, TMEM170B, LCOR, DSC2, PCDHGB3, LEPROTL1, CDC42SE2, TRIM5, SKIL, JADE3, UGCG, AASDHPPT, USP33, RSRP1, SLC5A6, ATL3, SMG8, TSPAN9, LDB3, DAAM1, LDLR, C6orf89, DHX15,
DNAJC10, EIF1AD, SH3D19, NECTIN2, SEC24A, UNG, PSMB1, FMR1, TMEM39A, HELLS, ARRDC4, RNF114, RNF213, TMED2, TMX3, THOC7, SEPTIN11, CENPU, YWHAG, SCD5, GATD1, VAMP4, LNPK, DMPK, MID1,
ODC1, BMP4, WWP2, G3BP1, SLC38A4, ZHX3, ZBED6, PCDHGA1, CREBZF, KIAA1191, NUAK2, ARFGAP3, CACUL1, PARP1, PTPA, PRPF39, NSUN4, EPHA2, ATXN7, CASP7, FASTK, KIAA1549L, CSNK1A1, ZNF14, MICOS10,
OTUD3, SNRPN, CCT6A, BCL2L1, LBH, HNRNPDL, KDM5A, SV2A, RBM12, ACSL1, TMEM50A, IQSEC1, APAF1, ZNF738, XPO4, FNIP1, GNA13, SPTLC2, NIN, USP46, CCNG2, PLEKHA1, SERPINB9, H2AZ2, AL138752.2,
POLR1F, FAM24B, ZFR, RAB10, NLK, RO60, ZNF615, FAABTP, TRIM11, ATP6V1B2, RAPGEF6, CBLN2, RFX7, RTL6, DENND5A, TXLNG, OXSR1, MAN1A1, RAB22A, ARHGAP5, EAF1, PTPRG, TET3, ZFC3H1, ZNF207,
SRSF10, CACNA2D1, TPM3, UBQLN2, SF3B3, PLPP3, E2F2, OTUD6B, IRF4, RIMOC1, SLC17A5, CAMSAP2, ZNF189, TNPO1, PAG1, MAP3K3, ZMYM2, ARHGAP12, CUL4A, LTBP1, NF2, SLMAP, KLF9, CAMSAP1, MTA2,
ZNF703, MRPS18A, NDUFA9, SIAH1, MYLK, RBM33, LARP4, LARP4B, SRPRB, TRIB3, ARSB, ARPC2, EIF3J, EIF2AK1, ZIC2, SLC16A1, FAM111A, ZNF417, NOVA1, GJC1, FAM171B, TAF5L, MRPL49, BTBD3, F11R,
CBLL1, CLASP2, ZXDB, PCDHGB1, RRP1B, KIAA0232, CLIP4, RANBP2, SLC12A6, MYADM, EIF1B, MTMR3, MAGEF1, PDP1, FBXO30, PRKACA, C6orf62, WSB2, UMPS, DMXL1, CSDE1, RBM14-RBM4, RASEF, HCFC1, PIKFYVE,
KPNA5, GOLPH3, USP53, APLP2, HS2ST1, NUDCD3, MAL2, HELZ, MED14, MRPL32, ATP2B1, CLK4, FRMD4A, DCAF10, C9orf40, FITM2, MTPN, KLHL7, CNNM1, PLEKHA3, WDR44, SOWAHA, CEMIP, PLEKHA2, RAB3IP,
ADCY2, TMEM41A, FHIP2A, NAA15, FUBP3, MAPK9, CBL, TSPAN12, TPCN1, MAML1, RNF144A, GRPEL2, CBFB, RAD17, TMEM65, FKBP9, PCDHGC5, HOXC8, SUCLG2, ACSL3, PPP6C, LGR4, CA12, ALAD, PANK3,
PGAP1, PPIL4, NOP14, GASK1B, UBL3, SNX13, PTBP1, CD109, SCAF4, NRAS, PRMT5, SINHCAF, PIP5K1C, PTPRJ, DDIT4, VAPA, NEDD4L, SETD1B, PTPN11, WASL, PRNP, SEC23B, EIF4G2, KCTD20, SKA2,
TNFRSF1A, MECOM, SACK1D, ZSCAN18, PIGN, INPP4A, PPM1G, EID1, EFNA5, LNPEP, PSPH, ANP32E, MAD2L1, EIF3I, TMED8, DDX21, MEX3A, ZNF609, TOMM70, HERC4, ARMH3, HNRNPK, PELI1, CHCHD3, AGGF1,
PCGF5, C5orf22, HMGCR, ZNF627, TEX261, S100A14, NET1, AMPH, GOLM2, HNRNPA2B1, DGKE, SMAD5, ZNF273, CREBRF, HAUS2, PDCD6IP, SUDS3, ZSCAN2, LPIN3, BNC2, ABHD10, CLOCK, SUN2, IGF1R, RPS27L,
CUL3, SERBP1, CPEB2, RAP1B, ZNF395, SSX2IP, SLC2A1, PPP2R5A, KHSRP, SMIM14, MSL2, STK38L, CDC25B, GNA12, SGTB, MRFAP1, MAX, PECAM1, R3HDM2, TMED10, CSGALNACT2, SNTB2, C1orf198, RPRD1B, NECAP1,
SRSF6, DYNLT1, ZNF644, ACTR3, SEC24D, CASP8, CXCL5, YKT6, SERTAD2, RAP2A, EGFR, ATP6V1C1, CSNK1E, INO80D, MET, SEPTIN10, RBM38, PELI2, GBE1, TSLIG2, CHERP, DAB2, ARK2N, SUMO2, EHF,
EIF4A1, FAM241A, YWHAH, ADGRG6, INSR, ADD1, SETD2, ZNF280D, AMOTL2, DNM3, SNX5, UBE2W, GLOD4, HYCC2, SOX9, SFRP1, DMD, FNIP2, PIK3R3, EIF4E, TIMP2, SAMD8, KIF3C, LTN1, WIZ,
MAP3K2, HBS1L, NOL6, SNX6, PPARGC1B, ALKBH5, TDP2, GTF2E1, VRK1, KPNA4, CD9, RPN1, PCDHGC3, CSRNP3, GPBP1, AC116366.1, PEAK1, TMEM97, PSMF1, WDR36, HIVEP1, NEK7, MKNK2, SNAPC3, SYT4,
MMGT1, AKIRIN1, ARHGAP29, ARPC5, NRARP, KATNAL1, GPR132, TRIB1, RAB12, ZMYND11, CTNNB1, HOXA10, KPNB1, FBXO11, DLC1, TFDP1, ZNF345, NCOA6, CNOT7, CD93, ZBTB10, PALS2, N4BP2, TMEM41B, PURA,
TBC1D2B, JADE2, FBXO21, NPLOC4, MED1, HIF1AN, CSNK1D, CYP26B1, TCEA1, KLF12, L1CAM, SLC44A2, AC015813.2, BMPR1A, IGDCC3, RDX, NCALD, STRN3, CCDC117, HSP90B1, HOXB7, TCF3, BCL2L2-PABPN1, MAP3K1, CDC42SE1,
ARFIP1, RETSAT, EFR3A, CDK14, AMFR, FAM43A, SNX30, SMARCA2, IMPACT, F2RL1, MTAP, JPT1, AFF4, RRM2B, COL12A1, AC092143.1, PDCL3, TMPO, SNX3, DNAJB9, SMAD4, ENO1, RABEP1, PHTF2, PTAR1,
SLC35A3, UBE2D3, SSH1, VEZF1, ABHD17B, UBE2V1, EDRF1, GABRA4, PLS3, SLC41A1, ROBO1, SH3KBP1, ALDH3A2, TM2D3, RUNX1, FOXN3, PTPRD, ERCC6L, LATS1, POLE3, DEPDC1B, SLC44A1, SMG1, NUCKS1, NCK1,
GNL3L, PITPNB, RNF144B, TAF9B, PPP3CA, HIPK1, AGPS, SYNM, TIAL1, AP3S1, RETREG1, RICTOR, TMEFF1, SFMBT2, MAF, DDX18, CD47, DYRK1B, TOR1AIP2, PDLIM1, RHOBTB3, NKD1, ST3GAL5, PPP3CB, CDK13,
PBXIP1, CPLANE1, HNRNPH3, CAPZA1, MEX3B, AGFG2, BBX, JARID2, TIAM2, VGLL3, BIRC5, AC008695.1, NCAM1, ANKRD52, PMEPA1, SEPTIN2, MACIR, UBE2Z, CLDN1, TAOK1, EPHA3, TMEM33, UBE2B, RPS6KA3, TNKS,
JAG1, NAP1L5, GIGYF2, RPRD2, DNAJC8, ACOX1, VPS26A, DGCR2, DIP2B, TSPYL1, ERI1, TET1, C4orf46, RBBP4, REV3L, MYH10, CREBBP, SC5D, RASSF2, SLC39A1, PRKAA2, ZBTB44, ELL2, RBM45, KDM7A,
RNF4, UBE2C, HMG20A, MPHOSPH9, GPR176, WBP11, SEH1L, C6orf120, SCFD1, FAR1, TMEM167A, NID1, CCNE1, MAFG, FOSL2, AEN, SLC6A6, SETD1A, JAK2, GUCY1A2, CALCRL, MAN1A2, ZIC5, SSR1, ZHX2,
CMBL, PCDHGA5, JMY, OAT, AHR, RASSF3, KLHL28, PRCC, NUP58, BMPER, RIF1, NSD3, CACYBP, SOX11, KIAA2013, PHF13, CHMP1B, AP3B1, ALG11, PERP, ALDH1A2, ARHGEF12, PRC1, DERL1, ESYT1,
PPM1B, ACVR2A, SYP, UBE2A, UTRN, NUP205, PCBP1, PLEKHF2, WDR37, PCDHGA12, RBMS1, CHL1, OGT, MARCKS, TIMM17B, QNG1, MON1B, NKTR, AC068831.6, ACTR2, EIF3L, SERP1, HIP1, RPS6KA2, SLC35B4,
RCC1, SLC38A1, MKI67, FZD5, TPD52, ACTB, SCD, ANKRD50, NECAB1, PABPC3, EVI5, SYNE1, COPS5, COL1A2, RSBN1, ARID3A, OXR1, STC1, RPL15, RAPH1, SLC7A5, NXPE3, KIF23, NOLC1, BUB3,
TUBB3, SORT1, PNRC2, KLF10, TCF4, ZXDA, LIFR, C3orf52, NPTN, TP53, HMGB1, AP4E1, FZD3, DCP1A, STX6, TMED9, KCNJ2, DUSP7, KLF7, WWTR1, ABCB10, ETNK1, MCL1, ACVR2B, PCSK1,
B3GLCT, LTAP1, PGRMC1, DLG2, FGF2, STK26, NUDT21, HPSE, TBX15, HMGCS1, OTUD4, NLN, TTC33, MEF2A, PSMC2, AIF1L, CORO1C, TBC1D25, TMEM263, MED29, SON, REPS1, MAT2B, SEC63, M6PR,
MAPKAPK2, ARL6IP6, ID3, SLC38A2, CDCA4, GPX8, BAALC, BCL11B, RBBP6, PPM1H, SCAMP4, ZNF462, PRDM4, IMPA1, TBR1, CASZ1, RFK, AC120057.2, PPARA, BCLAF1, ZYG11B, DHCR24, ARFGEF2, PPP1R2, CLIP1,
GFPT1, CALM1, DPYSL3, MEAF6, CD46, PTPRF, PEG10, SMNDC1, ZBTB33, SPARC, ZBTB43, TTPAL, SYT16, PPP1R12B, ZBTB34, CCP110, ADSS2, MAST4, TOMM20, PGM2L1, DDHD1, JCAD, NEBL, PCDHGC4, ARHGEF18,
SPRED1, PLOD2, DYNLL1, ATP9A, RTN3, GLIS3, IER2, UNKL, NEXMIF, PIP4K2B, SGMS2, RASSF5, ARIH1, GPM6A, PDCD4, ZMPSTE24, PPP6R3, FOXJ3, JUND, COL6A1, SCARB2, MAP1B, AC021087.5, MAP4K3, PLCB1,
TNRC6C, SNX4, NBEA, EMP1, TACC1, AIRIM, L3MBTL3, PEDS1-UBE2V1, GRB10, ATXN7L3B, KCTD12, PAFAH1B1, MN1, CNOT4, HIPK2, EHD4, GSE1, CDC73, RANBP9, RAD54B, CDH1, SLC35B2, UBR3, THSD4, PHACTR4,
HTD2, CEP85L, FYTTD1, ILF2, SPATA2, GPATCH8, ATF2, PRDM15, ATF6, SECISBP2L, TBC1D31, PCDHGA7, CHORDC1, EIF2S3, ASAP1, CDK6, GCC2, MTREX, KIF2A, MYBL1, ERH, FYB1, HBEGF, TYW1, AC099850.2,
MLEC, KBTBD6, LYRM7, KLF5, YWHAQ, SLC16A6, GEN1, PEA15, SCAMP1, FAM177A1, ADARB1, NAV2, TGFBR3, MIS12, MTDH, ZDHHC7, SLC12A2, ZNF518A, TPM1, NPDC1, RFLNB, ENPP4, FAM107B, KTN1, LRATD2,
COTL1, RAB5B, TIMM17A, SAMD10, SEMA6A, PRTG, ZNF275, EZH2, ARF4, PHF6, KIF21B, ZDBF2, CCDC93, RHBDL3, GNG2, ITGB8, IER3IP1, USP45, GXYLT1, REEP3, PDZD8, GOSR1, AICDA, OCRL, TFRC,
CLTC, RALGPS2, KIAA0513, PTEN, BCOR, RAB8A, MSRB3, TTLL4, SLC39A10, ARPC1A, WNK1, MTR, DCPH1, LIMD1, CDC42, PREX2, DNAJC13, CHD6, MKRN1, KLF3, FNDC3A, PDLIM5, ZNF697, GAR1, UBE4A,
ZFAND5, GMEB2, CNOT6L, ALS2, NFIA, STX12, EML4, CERS2, TMEM209, TM2D2, BNIP2, TRA2B, SMOC1, NPAS2, SETD7, SRP9, CRTAP, WNT5A, TNKS2, RNF13, RAN, CBX5, APP, SLC25A12, ZBTB46,
TM4SF1, POU2AF1, FADD, NF1, AP5B1, SRSF1, NCAM2, COIL, ZBTB18, GRSF1, FAM168A, ELF3, PHLPP2, DIAPH1, CD44, HERC1, FBXL3, FAM13B, SFT2D1, MANEA, NACC2, CCSER2, PHAX, SYNJ2BP, ACTN2,
PEX13, PAPOLG, CLIC4, PTGER3, RUNX1T1, C5orf34, HIC2, BCL2, CDC37L1, BTF3L4, MIMS2, NAA16, LRRC59, ZBTB47, MSI2, TMCO1, KIF21A, USP31, CALD1, MESD, NUP50, PHF21A, ZC3H11A, VEGFA, PIGK,
MYSM1, CASD1, VPS13A, RNF217, ARPP19, SLC8A1, LARP1, TMEM181, PABPC4L, SPRTN, AAK1, ACTR10, TMOD3, ZMYND8, RNF11, MYNN, BEX4, DCLRE1B, SART3, SLC25A24, CD83, ZCCHC2, TXNRD1, UBE2L3, GNPNAT1,
TMEM38B, MOB1B, FOXK1, DOCK4, PSD, VPS26C, PACSIN1, TSPYL5, NFIB, INTS6, STK24, CAP2, AMPD2, POU4F1, FLT1, ZCCHC14, RMND5A, GSPT1, INPP5K, STON1, SLC35D1, MYCN, ARL5B, NABP1, ZBTB39,
CEBPA, TFAP2A, MIDN, RASAL2, ZNF217, SFPQ, SP1, PTP4A2, DLAT, RAB11A, IRS1, IREB2, WDFY1, DNAJC21, PTCH1, ARF6, BCL2L11, EIF4EBP2, VAV2, PXYLP1, CCNA2, GOLGA7, GATAD2B, MDFIC, MIB1,
ABI2, RNF138, KHDRBS1, PI15, ATP2A2, MBNL2, PDE3A, KCNJ3, SS18L1, STK35, NPTX1, DSTYK, TAB3, USP3, IRF2BPL, NUP160, GCLC, RAD50, VANGL1, FAM81A, TTC39C, VMA21, TSC22D3, SMARCD1, ASH1L,
SNRPA1, GPRASP3, H2AZ1, UPF2, PCNP, RTL8C, CALM3, RPP14, NIPSNAP1, AMER2, PIK3R1, COX7A2L, PYGL, MON2, TRAPPC8, TASOR, ALDH1A1, CERK, USP22, TGIF2, PAN2, ATP6AP2, TSC1, HMGA2, DCUN1D4,
ERAP1, ITM2C, DDI2, ARID2, NKAPD1, ELOVL5, ARL4A, RBFOX2, CCSAP, NRIP1, SBNO1, BMI1, PCMTD1, STK38, SPRYD7, RRP15, IDH2, RNPS1, AQR, LCP1, HNRNPU, SESTD1, TCF7L2, ANAPC11, PARVA,
ZEB2, REEP4, BMPR2, STARD7, ARHGAP19, HOXA9, TFPI, SLC1A2, FOXK2, FAM120A, TDG, SLC11A2, TRUB1, FAM114A1, DST, POU2F1, ZNF770, COQ2, LCLAT1, SF1, PKNOX1, HDIP1, TMEM231, CCND2, PRPF38A,
SELENOI, ASXL2, ACSL4, YTHDF2, AC244197.3, FKBP4, ARL6IP5, PEDS1, TRIO, LAMP1, MAP4, MIEF1, PPP4R2, ZSWIM6, ARID1A, FBXW2, PHIP, SFT2D2, IGF2, GFRA1, PDE4B, ERO1A, ABHD17C, SPPL3, DNAJB4,
ATXN1, ING5, SLC25A36, FN1, TNRC6A, SPOCK3, MFN2, LUC7L3, ZFP36L1, GRB2, PGM1, CR2, ZCCHC3, PRLR, FOXRED2, IPPK, ABHD2, GLUL, PCBD2, FRMPD4, RPRM, MYZAP, FSD1L, VPS13C, VCAN,
SHOC2, TMEM184B, DPY19L3, LRRC58, SLC9A2, KIF1A, JAZF1, PCDHGA3, GPM6B, ASB1, ELK3, TRPM7, IQSEC2, RTN1, MYH9, POMP, EXTL2, PCDHGA4, TMEM170A, SNRNP48, STXBP6, STK39, ZFYVE21, KRIT1, ENC1,
YAP1, KDM2B, TBP, SNX1, ISCU, PRELID3B, CLNS1A, RDH10, PAXBP1, WDR76, PTP4A1, ELK4, CLCC1, TJAP1, SMCR8, USP47, ZFHX3, DCP2, BTRC, IKZF2, SEC23A, YWHAB, DIXDC1, OSBPL8, AFF3,
LMAN1, PUM1, ARL6IP1, LRPPRC, SH3GLB1, SLFN11, HAPSTR1, CEP57, IPO9, DDX17, MTMR9, LMBR1, CELF1, CMTM6, RHOA, PODXL, SLC23A2, LRRC8B, HEG1, DPY19L1, GMFB, ADAR, DYRK1A, WDR33, B4GALT6,
TP53INP1, ADGRF5, SCAF11, ATG12, SYVN1, CCDC50, CD59, AP3M1, SPEN, CAMTA1, AP1G1, UFM1, LHFPL2, TPGS2, TOB2, ZNF621, SLC35F3, MEF2D, SNAP91, EIF4B, AGPAT5, FBXO28, ZNF346, NRXN3, XRCC5,
ITGB1, USP2, NAPG, TUBB2A, WWC3, CADPS2, ZNF12, TOP2A, YWHAZ, RBM26, KLHL12, CDH5, SCO1, RC3H1, AP2A1, KPNA3, KIF5B, SOBP, DR1, ZNF543, MGAT2, PMAIP1, MIER3, PIP4P2, FSTL1,
BPNT2, TTC3, RALGAPB, DDX3Y, PAK2, TANC2, COL4A6, PHLDB2, CTSD, SEC14L1, CTDSPL2, AGO1, SCRN1, IRAK2, DAG1, DICER1, GRK5, CCNT2, SCN3B, AVL9, DENND1A, EMC10, B3GALNT1, EPB41, RYBP,
KDELR2, ANO7, LYSMD3, MEF2C, RAB2A, JAK1, STAM2, GJA1, INTS10, SLC25A44, ABCC5, UTP25, KANK1, STAG2, CNOT6, TMA16, PANK1, APOLD1, CDK2, ADCYAP1R1, MARK3, GAPVD1, PCDHGA9, TTL, PRR13,
GPRC5A, CELF2, PLXNA2, AHNAK, HP1BP3, HECTD4, DIDO1, SS18, ALYREF, SRRM1, AMD1, NSMAF, BCL7A, RPRML, SIN3B, RNASET2, NDFIP2, SNRPE, CDYL, NSD2, YIPF6, CYCS, CASP3, NRBP1, SMARCAD1,
OTULIN, ZNF362, TNFSF9, NCKIPSD, CAMK2D, TIAM1, STOM, EPAS1, SLC35F1, DUT, AKAP11, SIAH2, NUCLEOLIN, TMTC4, PROX1, BRD2, GDI1, OAZ2, ZNF70, KRAS, ZNRF2, ROBO4, PPP1CC, AC132217.2, MEAK7,
FBXL5, NADK, TRIM9, CHSY3, MED4, RIDA, SEPTIN7, FZD4, TP53INP2, ITPRIPL2, ANKRD28, PRKCB, ILKAP, DYNLL2, RBSN, ACTN4, RAB35, CRKL, TRMT10A, HTR5A, RAD23B, C9orf72, RER1, KLF2, BRSK2,
CCNE2, MFF, BTAF1, CENPF, PNRC1, PPP2CA, CSNK1G3, NPR3, NUS1, H1-0, NUP153, UBA52, GNAQ, DCAF12, HDAC2, SLC1A3, ZNF280C, ZBTB41, GRK6, SMS, NFAT5, CD58, VCF1, YES1, SMAD3,
MRPS26, PRKAG2, SLITRK4, ATL2, LAMTOR1, PHLPP1, LMNB1, PRKACB, MYCBP, CBX3, MTX3, UBTF, USP7, AZIN1, PRRC1, MTOR, GNB1, TBL1X, TMEM87A, FAT3, SRGAP1, SPOCK1, CHMP2B, OLR1, EXOC1,
VMP1, TUBGCP3, SLC7A6, CDV3, ARHGAP21, CPEB3, PTK2, ZNF708, CANX, PEX5L, TUB, ARRDC3, AXIN2, TRIM24, CPD, ZNF24, NIBAN2, NOTCH2, VASP, TANC1, GRAMD2B, PLPP2, STARD4, RHOB, ANKRD13A,
F3, MAPK1, SFT2D3, CYBB, GPR137B, ZFP36L2, PCDHGA6, CPOX, ZNF267, DPYSL2, NRP2, MAGED1, APPBP2, AKR1B1, SDE2, SLC30A1, PMP2, MAPK1IP1L, TRIM33, DPP8, CCM2, DENND11, SNAP23, ACADSB, SOX4,
CCNJ, ERGIC1, SIN3A, DENND4B, SERPINH1, TIPIN, PCDHGA8, PTPRA, LAMTOR5, FBXO45, EPM2AIP1, ETS2, GET1, GLCCI1, URI1, RFC3, FOXO1, ATN1, ITGA6, ZC3H12C, PURB, BICD1, SMAD2, RNF19A, SLC22A23,
MSANTD3-TMEFF1, EDC3, DTD2, ANLN, PATJ, ITPKB, TRAM2, EDEM1, LAMC1, MAPK14, TOGARAM1, SLC7A11, ZMAT3, KLF11, ATG14, ACSL5, ASAP2, CDC50A, INSIG1, ZBED4, TMEM43, SENP3-EIF4A1, CAPN7, MRFAP1L1, HNRNPH1,
U2SURP, COL13A1, BAG2, EFCAB14, MYD88, ANKLE2, RNF2, CDR2, USP37, ARF5, ADAMTS5, ARL8B, CDK2AP1, DYNLT3, VHL, EIF1AX, SPCS2, NR2F1, C21orf91, RTL10, LIMCH1, RAC1, RUBCNL, PLEKHB2, CPSF2,
TTLL7, PAM, ITGAV, PCDHGA11, CARHSP1, PPP1R12A, RAB14, ZNF772, USP24, PCDHGB2, AGO3, IGF2BP1, NSUN5, CLN8, PPP1CB, RELN, ZNF264, VTA1, NHLRC2, HCCS, ORMDL1, PCDHGA2, NBN, CXCL11, LPP,
TEK, SOS2, PPP3R1, NCK2, ARID4B, RAB11FIP2, SLK, MPDZ, RNF8, MEIS2, TAPT1, CREB3L2, VSNL1, XPO1, TMCC3, JPH2, UBE2G2, PTBP3, IRF2BP2, SP3, ONECUT2, UBXN7, C1GALT1, ISOC1, ACSS2,
CDS1, FZD6, CDC42BPA, HECTD1, ARNT, SDC1, ATP6V0E1, SYNJ1, CALR, RCBTB1, LNX2, AKAP13, SEL1L, KMT2D, GNB4, HIGD1A, PIM1, SRD5A1, STEAP2, HIF1A, PAFAH1B2, KLHL15, INPP5F, SKI, SHTN1,
ARHGEF7, CHMP3, FLNB, SPTBN1, GPR180, SLC35F2, CRNKL1, DHFR, FNBP1L, HHIP, IRF2, CANT1, ATP13A3, TRIP13, HIPK3, TKT, ST3GAL2, DCUN1D1, CBLB, SPCS1, KCTD10, TGOLN2, PBRM1, AR, CGGBP1,
RAPGEF5, BRPF3, PLPPR2, EXOC4, RP2, REST, ZKSCAN5, SRI, GSK3B, PHF2, HECA, RAB18, RBFOX1, LZTS3, EEF1E1, ETS1, MLLT10, C1orf52, PCDHGB6, CNOT11, DNAJC9, LSM5, DNAJC27, FCF1, WSB1,
PPP4R3A, CCND1, SESN3, PSMD5, FAM162A, CD99L2, FUBP1, SMAD7, NUFIP2, DCTN4, IKBIP, ADIPOR2, PPIG, PPP6R1, TTYH3, GPC4, SRPK2

microRNA: hsa-miR-1323
